negative regulation of microvillus assembly
Gallus gallus, Gene Ontology annotations

Any process that stops, prevents or reduces the frequency, rate or extent of microvillus assembly.

Identifier: GO:1903697
Synonyms: down regulation of microvillus assembly; down-regulation of microvillus assembly; downregulation of microvillus assembly
Parent terms: is a regulation of microvillus assembly; is a negative regulation of plasma membrane bounded cell projection assembly
Regulates: negatively regulates microvillus assembly
Aspect: biological process
Evidence codes: IEA electronic annotation

Genes annotated directly (1):
- RAP1GAP1 (RAP1 GTPase activating protein 1): involved in, IEA
